Organism: Homo sapiens
Source: KEA3, PIPs library
Content: binding partners predicted by PIPs

Interacting proteins (37):
CALM2, CBL, CBLB, CD2AP, CDC23, CDC25A, CSF1R, CTTN, EPHB2, ERBB2, FLT1, FYN, INSR, KDR, KIT, LYN, MET, NFKBIA, PDE6G, PDGFRB, PRKCG, PTK2B, PTK6, PTPRE, RAD50,
RAF1, RELB, RET, SHC3, SOS1, STAM2, STAT1, STAT5A, STAT5B, TEC, WAS, WASL

Kinase: MST1R (macrophage stimulating 1 receptor)
